Malignant neoplasm of salivary gland
Homo sapiens, Enrichr library DisGeNET

Set type: genes associated with a disease
Resource: https://www.disgenet.org

Genes (68):
NTRK3 MLC1 SLC24A3 CDKN1A IGFBP2 CDH1 BCL2A1 RBFOX2 SOX11 ASPM MARCKS GINS2 ACACB SOX4 TOP2A PRKD1 JAG1 ERBB2 PDZK1 NFKB1 MARK2 ISYNA1 ITGB4 VCAN SON
BCL11A PCSK1N IRX4 PYGB MAML2 NETO2 EGFR SMARCAD1 PLAG1 RUNX3 MFN2 AQP1 ZIM2 MET CXCR4 HOMER3 PPARG TSC22D1 FAT1 CRTC1 EFHD1 ST3GAL4 DTL GUCY1A1 STAG3L1
GAS6 FANCA CCND1 KRT5 WNT5B KRT15 MIER2 DAPK1 GAS2 VEGFA SERPINF1 ETV6 EN1 CDKN3 STAT5A STAT5B CXCL12 ESPL1
